Organism: Mus musculus
Source: Enrichr library MGI Mammalian Phenotype 2017
Set type: genes associated with a phenotype

Genes (21):
- Acvr1b (activin A receptor, type 1B)
- Asic4 (acid-sensing ion channel family member 4)
- Bpifb1 (BPI fold containing family B, member 1)
- Cd5 (CD5 antigen)
- Coa5 (cytochrome C oxidase assembly factor 5)
- Csf3r (colony stimulating factor 3 receptor)
- Dtnbp1 (dystrobrevin binding protein 1)
- Fadd (Fas associated via death domain)
- Gng13 (guanine nucleotide binding protein (G protein), gamma 13)
- Gnpda1 (glucosamine-6-phosphate deaminase 1)
- Gpsm3 (G-protein signalling modulator 3 (AGS3-like, C. elegans))
- Hoxa1 (homeobox A1)
- Kiss1r (KISS1 receptor)
- Man2b2 (mannosidase 2, alpha B2)
- Map3k8 (mitogen-activated protein kinase kinase kinase 8)
- Nphp1 (nephronophthisis 1 (juvenile) homolog (human))
- Rsad1 (radical S-adenosyl methionine domain containing 1)
- Satb2 (special AT-rich sequence binding protein 2)
- Skida1 (SKI/DACH domain containing 1)
- Sra1 (steroid receptor RNA activator 1)
- Tdrp (testis development related protein)

Set: MP:0001102 small superior vagus ganglion
